Reduced phosphoenolpyruvate carboxykinase activity in cultured fibroblasts
Homo sapiens, Human Phenotype Ontology gene annotations

Activity of phosphoenolpyruvate carboxykinase (EC 4.1.1.32) is below the lower limit of normal in cultured fibroblasts.

Identifier: HP:6000619
Parent terms: is a Abnormal enzyme activity in cultured fibroblasts

Genes with this phenotype in their diseases (1):
- PCK1 (phosphoenolpyruvate carboxykinase 1): phosphoenolpyruvate carboxykinase deficiency, cytosolic (OMIM:261680, 1/1)
